Hyperphosphatemic Familial Tumoral Calcinosis 1
Rattus norvegicus, Rat Genome Database disease ontology annotations

Identifier: DOID:9007992
Synonyms: HFTC1
Parent terms: is a hyperphosphatemic familial tumoral calcinosis
Evidence codes: ISO sequence orthology

Genes annotated directly (3):
- Fgf23 (fibroblast growth factor 23): ISO from ClinVar PMID:25741868
- Galnt3 (polypeptide N-acetylgalactosaminyltransferase 3): ISO from OMIM; ISO from ClinVar PMID:15133511
- Kl (Klotho): ISO from ClinVar
